Organism: Homo sapiens
Source: Orphanet rare diseases and associated genes

Associated genes (4):
- HAMP (hepcidin antimicrobial peptide): disease-causing germline mutation(s), PMID:35449524
- HFE (homeostatic iron regulator): disease-causing germline mutation(s), PMID:34601591
- HJV (hemojuvelin BMP co-receptor): disease-causing germline mutation(s), PMID:35449524
- TFR2 (transferrin receptor 2): disease-causing germline mutation(s), PMID:26799139

Disease: Digenic hemochromatosis
A rare subtype of hemochromatosis characterized by the combination of pathogenic variants in two genes involved in iron metabolism (usually a combination of HFE and non-HFE mutations), where the classical HFE-related hemochromatosis is not enough to fully explain the clinical picture of the patient.
Identifier: ORPHA:648581
Parent terms: is a Rare hereditary hemochromatosis
